# RmlC-like jelly roll fold

Organism: Homo sapiens
Source: Harmonizome dataset InterPro Predicted Protein Domain Annotations
Set type: protein domain
Association: protein-protein domain associations by sequence similarity to domain signatures
Measurement: association by computational motif search

Genes (46):
ADI1, ADO, CDO1, CENPC, CNBD1, CNBD2, CNGA1, CNGA2, CNGA3, CNGA4, CNGB1, CNGB3, CNNM2, CNNM4, GGCX, HAAO, HCN1, HCN2, HCN3, HCN4, HGD, KCNH1, KCNH2, KCNH3, KCNH4,
KCNH5, KCNH6, KCNH7, KCNH8, MPI, PIR, PNPLA6, PNPLA7, POPDC1, PRKAR1A, PRKAR1B, PRKAR2A, PRKAR2B, PRKG1, PRKG2, RAPGEF2, RAPGEF3, RAPGEF4, RAPGEF6, SLC9C1, SLC9C2

Link: https://www.ebi.ac.uk/interpro/entry/IPR014710
